PDXK (Homo sapiens): relations recorded in curated interaction databases

PDXK interacts with ABAT (BioGRID) [PMID 26344197]; ATOH1 (BioGRID) [PMID 27542412]; BARD1 (BioGRID) [PMID 22990118]; BCAR1 (BioGRID) [PMID 33001583]; BIRC3 (BioGRID) [PMID 30948266]; BRD4 (BioGRID) [PMID 32416067]; CAND1 (IntAct/BioGRID) [PMID 21145461]; CFTR (IntAct/BioGRID) [PMID 26618866]; CHMP4B (BioGRID) [PMID 31586073]; COPS5 (IntAct/BioGRID) [PMID 21145461]; CUL1 (IntAct/BioGRID) [PMID 21145461]; CUL3 (IntAct/BioGRID) [PMID 21145461]; DYRK1A (BioGRID) [PMID 30773093]; EIF4E (BioGRID) [PMID 26344197]; ELAVL1 (BioGRID) [PMID 19322201]; ESR2 (BioGRID) [PMID 29509190]; EZR (BioGRID) [PMID 26344197]; G6PD (BioGRID) [PMID 26344197]; GABARAP (IntAct) [PMID 20562859]; GABARAPL2 (IntAct) [PMID 20562859]; GSK3B (BioGRID) [PMID 30711629]; HIBADH (BioGRID) [PMID 26344197]; HLA-A (IntAct) [PMID 34591642]; HNRNPL (BioGRID) [PMID 28611215]; HYI (BioGRID) [PMID 26344197].
PDXK interacts with IKBKE (IntAct) [PMID 17353931]; ITPA (BioGRID) [PMID 26344197]; LIG3 (BioGRID) [PMID 35831314]; MAP1LC3A (IntAct) [PMID 20562859]; MAP1LC3B (IntAct) [PMID 20562859]; MAPK13 (BioGRID) [PMID 36736316]; MAPT (IntAct) [PMID 35063084]; MDH1 (BioGRID) [PMID 26344197]; MOV10 (BioGRID) [PMID 22658674]; NXF1 (BioGRID) [PMID 22658674]; OAT (BioGRID) [PMID 26344197]; OGT (BioGRID) [PMID 26344197]; PARP1 (BioGRID) [PMID 35013556]; PARP12 (IntAct/BioGRID) [PMID 30833792]; PRKAB1 (IntAct) [PMID 17353931]; PRKD2 (BioGRID) [PMID 30652415]; PRKN (BioGRID) [PMID 35256949, 35987950]; RABIF (BioGRID) [PMID 26344197]; RIGI (BioGRID) [PMID 32513696]; SNX2 (BioGRID) [PMID 26344197]; SOD1 (BioGRID) [PMID 26344197]; TAX1BP1 (BioGRID) [PMID 33545068]; THUMPD1 (BioGRID) [PMID 35831314]; TP53 (BioGRID) [PMID 32807901]; TPI1 (BioGRID) [PMID 26344197].
PDXK interacts with TRIM67 (BioGRID) [PMID 36215168]; YWHAQ (BioGRID) [PMID 15161933]; YWHAZ (IntAct) [PMID 15161933]; ZC3H7B (BioGRID) [PMID 35831314].
PDXK is in a complex with LIG3 (CORUM) [PMID 15260972, 16982218]; NEIL1 (CORUM) [PMID 15260972]; NEIL2 (CORUM) [PMID 16982218]; POLB (CORUM) [PMID 15260972, 16982218]; XRCC1 (CORUM) [PMID 15260972, 16982218].